Lassa virus Pre-glycoprotein polyprotein GP complex (LASV GPC)
Therapeutic Target Database, clinical trial target

Gene: LASV GPC
Synonyms: Pre-GP-C
Class: Arenaviridae GPC protein

Drugs by highest clinical status
Phase 1: LHF-535
